dihydrolipoyllysine-residue succinyltransferase activity
Saccharomyces cerevisiae S288C, Gene Ontology annotations

Catalysis of the reaction: N(6)-[(R)-dihydrolipoyl]-L-lysyl-[2-oxoglutarate dehydrogenase complex component E2] + succinyl-CoA = N(6)-[(R)-S(8)-succinyldihydrolipoyl]-L-lysyl-[2-oxoglutarate dehydrogenase complex component E2] + CoA.

Identifier: GO:0004149
Synonyms: dihydrolipoamide S-succinyltransferase activity
Parent terms: is a S-succinyltransferase activity; is a catalytic activity, acting on a protein
Aspect: molecular function
Evidence codes: IBA biological aspect of ancestor; IEA electronic annotation; IMP mutant phenotype; ISA sequence alignment; RCA reviewed computational analysis

Genes annotated directly (1):
- KGD2 (dihydrolipoyl transsuccinylase): enables, IMP (part of cellular respiration) PMID:2115121; IEA; IBA; RCA (part of cellular respiration; occurs in mitochondrion; has input chemical entity; has input coenzyme A(4-); has output chemical entity); 1 more
